# polarity specification of proximal/distal axis (GO:0010085)

Organism: Caenorhabditis elegans
Source: WormEnrichr library Coexpression Predicted GO Biological Process 2018
Set type: genes predicted for the term from their co-expression with genes already linked to it

Genes (200):
syd-2, spat-3, afd-1, unc-53, clec-78, chd-3, cyd-1, aat-3, crb-1, lgl-1, elt-1, ebax-1, zfp-1, pptr-1, R09E10.5, hlh-30, asd-2, dpy-22, nab-1, sec-16A.2, efn-4, goa-1, magi-1, ntl-2.1, hsp-3,
vab-1, tbx-2, lam-2, ptp-3, dlg-1, cwn-2, epg-7, hlb-1, klp-20, egl-27, cst-1, unc-73, smp-1, cnt-2, sup-37, epi-1, hlh-14, pqn-80, ceh-36, sup-26, unc-62, hmp-1, C17H11.6, unc-33, zag-1,
gck-4, shn-1, plr-1, daf-19, mig-10, ajm-1, cdh-4, sup-12, hmg-1.1, col-76, tsp-21, ftt-2, plx-1, lam-1, coh-1, rho-1, unc-6, pbrm-1, exc-4, sex-1, B0198.3, ldb-1, dpy-27, tam-1, syg-1,
mls-2, epc-1, cht-1, cdh-3, dot-1.1, let-60, dgn-1, pmk-1, dys-1, ttx-1, casc-3, vab-3, unc-70, fox-1, grdn-1, lrp-2, daf-3, apa-2, ceh-32, ham-2, kpc-1, pop-1, ten-1, lin-17, cdc-14,
dsh-1, tol-1, sax-3, lin-66, gex-2, frm-2, rnst-2, dpy-23, gpb-1, col-99, dep-1, sea-2, vav-1, pdi-2, cbp-1, atg-2, src-1, set-16, F47G4.4, zoo-1, unc-130, sdn-1, mab-20, lit-1, egl-30,
lin-59, madd-2, eya-1, sam-10, sor-1, lin-10, nurf-1, pha-4, apb-1, unc-44, lrch-1, sma-1, unc-84, hst-3.2, ptrn-1, plx-2, kal-1, fmi-1, ain-2, nsy-1, mec-8, hmr-1, swsn-1, jmjd-3.1, ceh-16,
ceh-6, vab-23, let-418, lin-40, jac-1, gei-4, mig-13, toca-1, alg-1, mig-15, spc-1, elks-1, myrf-2, alg-2, sma-9, cwn-1, ceh-20, nhr-25, sox-2, hid-1, pkn-1, syg-2, F14B4.1, mel-11, cam-1,
let-526, daf-1, tlp-1, egl-44, ags-3, ddr-1, nono-1, dct-1, tln-1, hbl-1, let-413, unc-34, phm-2, cdc-25.2, zfh-2, ceh-27, let-19, cfz-2, ced-11, cls-3, set-26, bet-1, puf-9, egl-46, unc-5
